Primary infertility
Homo sapiens, DisGeNET, all sources

UMLS: C0553573
Class: Disease or Syndrome

Score below 0.1, mostly text-mined (6):
CDH1, CTNNB1, MTRR, PRL, BRD2, WEE2
